Hck (Hck proto-oncogene, Src family tyrosine kinase)
Mus musculus, PTMsigDB

Category: kinase substrate sites curated by PhosphoSitePlus

Substrates and sites (3):
- Hck (Hck proto-oncogene, Src family tyrosine kinase): Y409; Y50
- Abl1 (Abl proto-oncogene 1, non-receptor tyrosine kinase): Y393
- Prkcd (protein kinase C, delta): Y523; Y311
